Relations of Homo sapiens TMEM150A in curated interaction databases, through Pathway Commons

TMEM150A interacts with ACOX3 (IntAct/BioGRID) [PMID 26186194, 28514442, 33961781]; ACSL1 (BioGRID) [PMID 33961781]; ACSL4 (BioGRID) [PMID 33961781]; ACVR2A (BioGRID) [PMID 33961781]; ADAMTSL4 (IntAct/BioGRID) [PMID 25416956]; AXL (BioGRID) [PMID 33961781]; BMPR1A (BioGRID) [PMID 33961781]; CCNT1 (IntAct/BioGRID) [PMID 26186194, 28514442, 33961781]; CLTCL1 (BioGRID) [PMID 33961781]; CSNK1G2 (BioGRID) [PMID 33961781]; CYP51A1 (BioGRID) [PMID 33961781]; DDR1 (BioGRID) [PMID 33961781]; ECPAS (BioGRID) [PMID 33961781]; GALNT1 (BioGRID) [PMID 33961781]; GOSR1 (IntAct/BioGRID) [PMID 28514442]; HELLS (IntAct/BioGRID) [PMID 26186194, 28514442]; HIP1R (BioGRID) [PMID 33961781]; KRTAP10-8 (IntAct/BioGRID) [PMID 25416956]; LDLRAP1 (BioGRID) [PMID 33961781]; MIS18A (IntAct/BioGRID) [PMID 26186194, 28514442, 33961781]; MSMO1 (BioGRID) [PMID 33961781]; NBPF19 (BioGRID) [PMID 32296183]; NOTCH2NLA (IntAct/BioGRID) [PMID 25416956, 32296183]; NOTCH2NLC (IntAct) [PMID 32296183]; OSMR (BioGRID) [PMID 33961781].
TMEM150A interacts with OXA1L (BioGRID) [PMID 33961781]; PISD (BioGRID) [PMID 33961781]; PTPRD (BioGRID) [PMID 33961781]; PTPRF (BioGRID) [PMID 33961781]; RARS2 (BioGRID) [PMID 33961781]; SAMM50 (BioGRID) [PMID 33961781]; SFXN3 (BioGRID) [PMID 33961781]; SLC20A1 (BioGRID) [PMID 33961781]; SLC25A19 (BioGRID) [PMID 33961781]; SLC25A25 (BioGRID) [PMID 33961781]; SLC25A33 (BioGRID) [PMID 33961781]; SLC25A4 (BioGRID) [PMID 33961781]; SLC25A40 (BioGRID) [PMID 33961781]; SLC27A3 (BioGRID) [PMID 33961781]; SNX11 (BioGRID) [PMID 33961781]; SRC (BioGRID) [PMID 33961781]; SYNJ2BP (BioGRID) [PMID 33961781]; TFB2M (BioGRID) [PMID 33961781]; TRIM42 (IntAct/BioGRID) [PMID 32296183]; UBAC2 (BioGRID) [PMID 33961781]; WDR44 (BioGRID) [PMID 33961781]; YY1 (IntAct/BioGRID) [PMID 26186194, 28514442, 33961781].